# CDH18-AS1

Organism: Homo sapiens
Source: Enrichr library lncHUB lncRNA Co-Expression
Set type: genes whose expression correlates most with the named gene across public RNA-seq samples
Resource: https://amp.pharm.mssm.edu/lnchub/

Genes (100):
ADAD1 C12orf42 CDC37L1 CERK CGB1 CGB2 CGB3 CGB5 CGB7 CGB8 CNBD1 COX7B2 CT47A1 CT47A10 CT47A11 CT47A12 CT47A2 CT47A3 CT47A4 CT47A5 CT47A6 CT47A7 CT47A8 CT47A9 CT47B1
EIF2B1 EMP3 FMR1NB FOXR2 FOXS1 FTHL17 GAGE10 GAGE12B GAGE12C GAGE12D GAGE12E GAGE12F GAGE12G GAGE13 GAGE2A GNGT2 GPAT2 HBE1 HSF2BP IL23R KLHDC3 KLHL33 MAD2L1BP MAGEA12 MAGEB1
MAGEB3 MAGEC1 MAGEC2 MAGEC3 MEA1 NAA11 NXF2B OR51B4 OR51B5 PAGE2 PAGE2B PAGE3 PAGE5 PANX3 PDHA2 POLR1C PPP2R5D PPP4R3C RARS1 RBMY1A1 RBMY1B RBMY1D RBMY1E REDIC1 RPL10L
RRP36 RUNX2 SIGLEC15 SLCO6A1 SSMEM1 SSX1 SSX2 SSX2B SSX7 SUPT3H TEX13B TEX29 TGIF2LX TGIF2LY TKTL2 TOMM6 TRAM2 TUBA3C TXNDC2 USP26 WDR46 XAGE3 XAGE5 ZNF560 ZNF622
